Organism: Homo sapiens
Source: Harmonizome dataset DisGeNET Gene-Disease Associations
Set type: disease
Association: gene-disease associations curated from genetic association studies
Measurement: genetic association by data aggregation from genome-wide association and other genetic association studies

Genes (7):
CD19, CD28, IL2, KDR, KRT20, MS4A1, TNFRSF9

Set: Non-Hodgkin'S Lymphoma Refractory
Link: https://www.disgenet.org/browser/0/1/0/C0854867
